# PMC6733509-pone.0222345.s003.docx-0-AKT1 AKT1

Organism: Homo sapiens
Source: Enrichr library Rummagene kinases
Set type: gene sets mined from supplementary tables of open-access papers
Resource: https://rummagene.com/

Genes (12):
TRAF6 YY1 HSD11B1 CCN1 HBB PROX1 SLC25A37 PDK4 FGA NEDD4 HBD MRTFA

Study: PMC6733509
